# protein linear deubiquitination

Organism: Canis lupus familiaris
Source: Gene Ontology annotations
Aspect: biological process
Evidence codes: IBA biological aspect of ancestor; IEA electronic annotation

A protein deubiquitination process in which a linear polymer of ubiquitin, formed by the amino-terminal methionine (M1) of one ubiquitin molecule and by the carboxy-terminal glycine (G76) of the next, is removed from a protein.

Genes annotated directly (3):
- CYLD (CYLD lysine 63 deubiquitinase): involved in, IEA
- OTULIN (OTU deubiquitinase with linear linkage specificity): involved in, IEA; IBA
- SPATA2 (spermatogenesis associated 2): involved in, IEA

Identifier: GO:1990108
Parent terms: is a protein deubiquitination
